# KDM4A-AS1

Organism: Homo sapiens
Source: miEAA, NPInter mature

microRNAs (27):
- hsa-miR-106a-3p
- hsa-miR-106b-3p
- hsa-miR-1271-3p
- hsa-miR-140-3p
- hsa-miR-185-3p
- hsa-miR-18a-3p
- hsa-miR-18b-5p
- hsa-miR-20b-3p
- hsa-miR-217-5p
- hsa-miR-302b-3p
- hsa-miR-31-5p
- hsa-miR-335-3p
- hsa-miR-3529-5p
- hsa-miR-379-3p
- hsa-miR-4306
- hsa-miR-431-5p
- hsa-miR-4458
- hsa-miR-4644
- hsa-miR-4782-5p
- hsa-miR-486-3p
- hsa-miR-519d-3p
- hsa-miR-526b-3p
- hsa-miR-532-3p
- hsa-miR-665
- hsa-miR-7-2-3p
- hsa-miR-9-5p
- hsa-miR-93-3p
